MAP3K3 (mitogen-activated protein kinase kinase kinase 3)
Homo sapiens, KEA3, ARCHS4.coexp library

Content: genes co-expressed with the kinase across public RNA-seq samples

Co-expressed genes (300):
ABCA7, ABHD17A, ABTB1, ADAM8, ADCY7, ADGRE3, ADGRE5, ADGRG3, AKNA, ALOX5, ANKRD13D, ANXA11, AP5B1, APBB1IP, APOBEC3A, APOBR, AQP9, ARAP1, ARAP3, ARHGAP25, ARHGAP27, ARHGAP30, ARHGAP4, ARHGAP45, ARHGAP9,
ARHGEF1, ARHGEF18, ARHGEF2, ARRB2, ATG16L2, ATP2A3, ATXN7L3, BTN3A1, C5AR1, CCDC88B, CCR1, CCR2, CD1D, CD300LB, CD37, CEACAM3, CFP, CHST15, CLEC12A, CLEC7A, CNN2, CORO1A, COTL1, CPPED1, CR1,
CSF2RB, CSF3R, CSK, CSNK1G2, CTDSP1, CTSS, CXCR1, CXCR2, CYBA, CYBB, CYTH1, CYTH4, DCAF15, DENND3, DHX34, DNM2, DOCK2, DOCK8, DOK3, DPEP2, DYSF, EFHD2, EHBP1L1, ELF4, EML3,
EVI2B, FAM157A, FAM53B, FAM78A, FBRS, FCGR3B, FCN1, FFAR2, FGD3, FGL2, FGR, FLOT2, FMNL1, FPR1, FPR2, FRAT1, FRAT2, FUT7, GCA, GIMAP8, GLT1D1, GMIP, GNAI2, GNB2, GPBAR1,
GPSM3, GRK2, GRK6, GYPC, HCG27, HCK, HCLS1, HK3, HLA-A, HLA-B, HLA-C, HLA-E, HRH2, ICAM3, IFITM2, IGF2R, IL10RA, IL16, IL17RA, IL4R, IL6R, IMPDH1, ISY1-RAB43, ITGAL, ITGAM,
ITGAX, ITGB2, JAML, KLF13, KLF2, LAPTM5, LCP1, LCP2, LFNG, LGALS9, LILRA1, LILRA2, LILRA3, LILRA5, LILRA6, LILRB2, LILRB3, LIMD2, LIMK2, LITAF, LRCH4, LRP10, LRRC25, LSP1, LYN,
MAP3K11, MARK2, MBOAT7, MCL1, MED25, MEFV, MEGF9, MMP25, MNDA, MOB3A, MPEG1, MSN, MSRB1, MXD1, MYO1F, MYO9B, NADK, NBEAL2, NCF1, NCF1B, NCF1C, NCF2, NCF4, NFAM1, NHSL2,
NIBAN1, NLRC4, NOD2, OGFR, OSCAR, P2RY13, PACS1, PARVG, PBX2, PHC2, PHOSPHO1, PIK3CD, PIK3R5, PILRA, PKN1, PLBD1, PLCB2, PLEKHO2, PLXNC1, PNPLA6, PPM1F, PPM1M, PPP1R12C, PPP1R18, PPP1R9B,
PREX1, PRKACA, PRKCD, PROK2, PSD4, PSTPIP1, PTAFR, PTK2B, PTPN6, PTPRJ, PXN, R3HDM4, RAB35, RAB43, RAC2, RAPGEF1, RARA, RASGRP2, RASGRP4, RASSF2, RASSF3, RASSF5, RELT, RGS14, RGS19,
RHOG, RIN3, RIPOR2, RNF166, RPS6KA1, RXRA, S100A9, S1PR4, SAP25, SBNO2, SEC14L1, SECTM1, SELL, SELPLG, SEMA4D, SEPTIN9, SH3BP1, SH3BP2, SH3BP5L, SHKBP1, SIGLEC14, SIGLEC5, SIPA1, SIRPA, SIRPB1,
SIRPB2, SLC12A9, SLC45A4, SLC6A6, SMAP2, SMCR8, SPI1, SSH2, STAT5B, STAT6, STK10, STK40, SUN2, TBC1D10C, TBXAS1, TCIRG1, TEPSIN, TFE3, TFEB, TGFB1, THEMIS2, TLE3, TLN1, TLR1, TLR4,
TLR6, TLR8, TNFRSF10C, TNFRSF14, TNFRSF1A, TNFRSF1B, TRANK1, TRIM25, TXNIP, TYK2, TYMP, TYROBP, UNC13D, VASP, VNN2, WAS, WDTC1, WIPF1, XPO6, YPEL3, ZBTB7B, ZDHHC18, ZNF467, ZNF865, ZYX
